Organism: Homo sapiens
Source: Enrichr library DisGeNET
Set type: genes associated with a disease
Resource: https://www.disgenet.org

Genes (74):
BTF3P11, IGFBP2, MYCN, BRAF, KAT2A, BRCA2, HDAC9, ATRX, VEGFA, DDR1, F2RL3, PPP1R2C, OLIG2, MYC, PWAR4, LGALS3, BCOR, TP53, BMI1, CD46, SGSM3, PAWR, EGFR, SMO, PARP1,
DRD4, BAP1, NRAS, ERBB2, COMMD3-BMI1, NF2, CDC123, APC, EPHB2, PROM1, IDH2, FOXR2, TNFRSF11B, CILK1, PML, MGMT, IL4, EPO, MAPK1, GSTK1, SLAMF1, AMBP, MAK, TF, MIR200A,
APOD, HGF, MEN1, IDH1, KAT2B, MLH1, CAPG, EPHA2, ALB, SMARCB1, FGFR1, FAP, SLCO6A1, YAP1, BCL2, MSH2, MRC1, MIR34A, ZHX2, NES, RAF1, GAL, XRCC6P5, KIAA1549

Set: Central Nervous System Neoplasms
